Organism: Homo sapiens
Source: Enrichr library DepMap CRISPR GeneDependency CellLines 2023
Set type: genes whose CRISPR knockout reduces the fitness of a cancer cell line
Resource: https://depmap.org/

Genes (376):
ARHGAP11A, STAG2, DNM1, ACAD9, COX4I1, MRPL12, UFM1, PYM1, COX10, GOLGA8N, ARIH2, RNF26, MTHFD1, STARD7, ATP5MC2, ZNF638, FBLIM1, BLTP2, IGF2BP2, MRPL19, COX14, MRPS7, MRPL11, GOLGA8R, MRPL16,
HNF1B, GART, UQCR11, UBIAD1, ATXN10, VPS16, PYURF, AAAS, ATP5PF, MTFMT, RPUSD4, COG4, NECTIN4, GLRX3, TEFM, VCF2, ACSL3, KLHL12, HIF1AN, PAQR6, NDUFB6, NDUFA8, BCAN, METTL17, UQCR10,
ZDHHC18, LEMD2, SCG5, ATP6V0A1, DPH2, LIAS, TRMT10C, CCDC43, DERL2, SLC7A1, RNF41, MRM2, DDX28, RSAD1, TMEM242, RRAGC, C9orf78, CTAGE9, KCTD10, LGALS7B, KCND3, PTCD1, MIB1, SLC25A38, DHX30,
KPNA2, RICTOR, NUDT17, CHAD, FBXO42, NCOA4, CPAMD8, COASY, ZFX, ABHD17A, NISCH, PHF12, MRPS2, VPS36, MRPL23, ATP5MG, RRAGA, DPY30, DLG5, GMNN, ARID5A, FAR2, NDUFS2, CAPG, CCDC51,
FERMT2, BAP1, ATIC, EGLN1, MRPS6, NDUFA5, COXFA4, NAGLU, ZNF689, NIPBL, RILP, TMX2, PHIP, GTPBP10, NDUFA6, MTX2, CNN2, YJEFN3, ITGB5, SETD1B, MRPL14, SMIM3, GFM1, TYRO3, RHBDF1,
NF1, NDUFB11, DDA1, MRPL48, MRPL18, PPP6C, UQCC3, LST1, ACACA, SLC25A19, PTBP1, MRPS26, POLR1G, RANBP1, CAND1, RRP36, UMPS, BSN, MRPL47, MMACHC, SLC4A7, PMVK, MTIF2, TMSB10, CORO6,
IPPK, TSC1, GLRX5, TUFM, PTAR1, ATP5MC1, ECSIT, FAF2, DPH1, MRPL2, SLC25A5, QRSL1, SOCS3, AHCYL1, PC, ZNF236, HAPLN2, MRPL28, FPGS, PRRC2A, MRPS27, FURIN, RNF40, TCHHL1, MRPS35,
SOWAHC, NME6, IMPDH2, MRPL58, LSM14A, MYBL2, VPS52, HNRNPA1, LYSMD1, STAMBP, NDUFS1, TM7SF2, ATRN, RFK, PDCL, RAB7A, CWC25, LARS2, KCNJ9, SMARCD1, TGIF1, CEP85, SETD5, MANF, FKBP1A,
CCNP, KRTAP4-8, MXRA7, UAP1, FAAP20, ATMIN, PEAR1, DLST, LGALS9B, UBE2V1, CMIP, TOR2A, PTK2, MRPL15, MARK2, FARS2, GJA3, PIGH, KDR, LAMTOR1, SEC62, ZNF593, DNAJB6, MYO1H, PFAS,
TLCD3B, MRPL46, UQCC1, KRT18, TSLIG3C, CDH24, CLK2, PHF23, NCKAP1, SERINC4, VOPP1, NR2C2AP, MRPL50, PARS2, PDK2, S100A11, MRPL51, NDUFB8, TNKS, DROSHA, MRPS25, AARS2, SPCS1, HSD17B10, VTI1B,
MRPL17, NDUFS7, UNC50, AQP7, NME2, NDUFA13, ITGB7, ENSA, LRRC37A3, WARS2, UFC1, HK2, ERAL1, HIGD2A, KRTCAP2, SLC38A2, NFKBIE, PRR7, ZFC3H1, PPP4R3A, TSLIG3B, NSUN4, TWNK, LRP1, SCNM1,
WAC, MRPL9, CEP131, TKT, CDK6, UXS1, POM121, MRPL3, GATC, ZC3H3, MAFF, PI4KB, RSPH9, PPCS, IDH3A, PPCDC, PRUNE1, BRD2, SLC7A5, INHBE, SLC20A1, RBM10, STRIP1, COX6C, PRAMEF18,
SLC3A2, SEZ6, RTRAF, GPI, USP1, CYC1, UNC119, ATP5ME, ZFP36L1, SDHB, LDB1, ADSS2, PPHLN1, MTR, ALG10B, TSC2, TNS3, BET1, MTRF1L, C1QBP, SLC1A5, CDC42SE1, DHODH, VPS37C, BRI3,
CEPT1, CIAO2A, RETREG3, EARS2, SEPHS2, RPUSD3, YEATS2, MRPS31, MRPL24, SEPSECS, SMARCA4, BMF, SCRN2, ITGAV, SPAG5, RNF168, TSPYL5, SACK1D, PEF1, WDR48, CMC1, TBC1D10C, LLPH, SDHA, ARL4D,
LAMTOR4, RHOA, ZC3H13, LGALS9, SSBP1, ARMC5, ALX3, TIMM17A, FASTKD5, CYB5B, DUXA, ZNF217, NDUFA2, DUSP12, EFNA3, NDUFV1, SVBP, CAD, LENG8, NDUFB5, NAA35, PEX6, PGM3, MYL4, NFE2L3,
RELA

Gene list: CCLF PEDS 0001 T
